ZZZ3 (zinc finger ZZ-type containing 3)
Homo sapiens, ChEA3 tissue library, ovary

Content: genes co-expressed with the factor in samples of this tissue

Co-expressed genes (300):
ZNF644, PKN2, CFAP97, SF3B1, LARS1, RAB3GAP2, CCDC50, OSBPL8, TRIP12, SKIC3, RMP64, FBXO28, UHMK1, FBXL3, SPRED1, RLIM, AQR, SP3, FOXN2, ARL5A, RPL5, HEATR1, WDR36, RYK, RBM27,
ITCH, LYSMD3, PPP4R2, DDX6, OXR1, PRKACB, MYSM1, PHF20L1, DNAJC13, WAPL, TRAPPC8, PRKAA1, OPA1, GABPA, PIK3R4, BNIP2, RICTOR, INTS8, ZBTB1, SUCO, SMARCAD1, RLF, XPO1, DEPDC1, HNRNPLL,
EIF3E, U2SURP, PIK3CA, MORC3, WDR89, SLC25A46, USP1, CUL5, DPP8, SH3GLB1, ZMYM1, SNX13, ZMYM4, XPO4, XRN2, NDC1, DPY19L4, NUP133, UBE3A, ICE1, CGGBP1, GTF3C3, CNST, TMED7, TASOR2,
ZBTB33, MAP4K3, ERBIN, NBN, SCYL2, FHIP2A, MTREX, SLC71A1, FKTN, YES1, ZNF148, PDS5A, RBM12B, SETX, SIKE1, RIF1, ATM, MOB1A, ZNF322, CDK17, SLC25A36, ZNF451, MSH3, LRRC40, TRMT13,
PAWR, FBXW11, WDFY1, CCNG1, NUP155, HLTF, MFN1, CMTR2, MTX3, EIF4B, AP3B1, SLC25A24, RECQL, SCAF8, ZNF770, SLC35A5, IARS1, ZFYVE9, EXOC5, ZC3H11A, DDX20, FBXL4, POLR2M, EPRS1, KRIT1,
TOMM70, STXBP3, ARFGEF1, IMPACT, PPIP5K2, CEP57, EDEM3, PTK2, UBR1, ZRANB2, SOCS4, RNF138, ZNF107, ZMYM2, MIOS, AGFG1, ANKIB1, NCKAP1, GPBP1L1, TFAM, SERBP1, WDR75, FPGT, RNF11, MIER1,
G2E3, TRAPPC11, WASHC5, BTAF1, NMD3, SLC30A9, ZNF680, CEP97, POLR2B, SASS6, FBXO30, RWDD4, ARFGEF2, PANK3, MAP3K7, YTHDF3, ASNSD1, CAPRIN1, GTF2I, ATF6, FASTKD2, RASA2, LTN1, IPO11, ATP11B,
HSPA4, ZFR, MED23, LRPPRC, EXOC1, G3BP1, NPAT, CREB1, NUP205, LCA5, ZNF146, TRMT1L, TTC14, ZBTB41, DDX50, GOPC, PTAR1, ZNF639, UTP20, CCNT2, CEP295, TBC1D23, AVL9, KLHL27, ATP2C1,
CRNKL1, DIS3, IPO7, MTPN, GDI2, XPOT, SCAMP1, BTBD1, CANX, COP1, PIGK, TM9SF3, MSH2, OMA1, CUL2, NRAS, NRIP1, WDR43, DESI2, DNAJB14, PPP2R3A, DCTN4, RRM2B, BIRC6, CARNMT1,
C5orf24, FAM20B, CASD1, PDCD6IP, STAG2, TRAK2, ZNF518A, NUDCD1, FAR2, ARHGAP12, ZBTB6, MARCHF7, ANKRD28, PHIP, NOC3L, PRIM2, DCLRE1A, SLC4A7, NCOA4, NUP153, ZNF572, EPC2, LRBA, DMXL1, TMEM260,
OR2C3, MBNL1, DLG1, LRRC8D, VCPIP1, PTBP3, KANSL1L, LARP4, API5, RAB3GAP1, ACADM, PJA2, AP3M1, JMJD1C, FBXO38, TWF1, CDC27, AFF4, FAM199X, ADSS2, XRCC5, FAF1, OSBPL9, QKI, NAA50,
HECTD2, MANEA, FRS2, AIDA, ZNHIT6, ACTR3, COPB2, DCUN1D1, PIK3C2A, GOLT1B, TMEM87B, MSANTD4, SPAST, LMBRD2, SLC30A6, ZBTB38, LIN54, EXTL2, EFR3A, BBS10, GLMN, ARMC1, DOCK7, HCFC2, ELF2
